# Lagging Strand Synthesis

Organism: Rattus norvegicus
Source: Reactome, Enrichment Map gene sets
Note: members projected from human orthologs

Genes (20):
Dna2, Fen1, Lig1, Pcna, Pola1, Pola2, Pold1, Pold2, Pold3, Pold4, Prim1, Prim2, Rfc1, Rfc2, Rfc3, Rfc4, Rfc5, Rpa1, Rpa2, Rpa3

Identifier: 10183711
